Lung V2 (HLCA)-ann Level 4-Plasma Cells
Homo sapiens, Enrichr library Azimuth 2023

Set type: marker genes of a cell type
Resource: https://azimuth.hubmapconsortium.org/

Genes (9):
- CD79A (CD79a molecule)
- IGHG1 (immunoglobulin heavy constant gamma 1 (G1m marker))
- IGHA1 (immunoglobulin heavy constant alpha 1)
- TNFRSF17 (TNF receptor superfamily member 17)
- JCHAIN (joining chain of multimeric IgA and IgM)
- MZB1 (marginal zone B and B1 cell specific protein)
- ISG20 (interferon stimulated exonuclease gene 20)
- FKBP11 (FKBP prolyl isomerase 11)
- IGKC (immunoglobulin kappa constant)
